NEDD4
Homo sapiens, Enrichr library BioPlex 2017

Set type: proteins that physically interact with the named protein or belong to its complex
Resource: http://bioplex.hms.harvard.edu/

Genes (18):
- TMEM92 (transmembrane protein 92)
- TMEM52B (transmembrane protein 52B)
- PRRG3 (proline rich and Gla domain 3)
- SUSD6 (sushi domain containing 6)
- LDLRAD4 (low density lipoprotein receptor class A domain containing 4)
- ILDR1 (immunoglobulin like domain containing receptor 1)
- TNFRSF19 (TNF receptor superfamily member 19)
- TMEM255A (transmembrane protein 255A)
- OCLN (occludin)
- SMURF2 (SMAD specific E3 ubiquitin protein ligase 2)
- WBP1 (WW domain binding protein 1)
- ENTREP3 (endosomal transmembrane epsin interactor 3)
- ARRDC3 (arrestin domain containing 3)
- ARRDC1 (arrestin domain containing 1)
- LITAF (lipopolysaccharide induced TNF factor)
- TMEM171 (transmembrane protein 171)
- ENTREP1 (endosomal transmembrane epsin interactor 1)
- TMEM51 (transmembrane protein 51)
